# protein-lysine-acetyltransferase activity

Organism: Saccharomyces cerevisiae S288C
Source: Gene Ontology annotations
Aspect: molecular function
Evidence codes: EXP inferred from experiment; IBA biological aspect of ancestor; IDA direct assay; IEA electronic annotation; IMP mutant phenotype

Catalysis of the reaction: L-lysyl-[protein] + acetyl-CoA = N6-acetyl-L-lysyl-[protein] + CoA + H+.

Genes annotated directly (10):
- HAT1 (histone acetyltransferase catalytic subunit HAT1): enables, EXP PMID:24835250; IEA
- ECO1 (Eco1p): enables, IBA
- SAS2 (histone acetyltransferase): enables, EXP PMID:22020126; IEA
- ESA1 (NuA4 histone acetyltransferase complex catalytic subunit ESA1): enables, EXP PMID:22539722; IDA (has input PAH1) PMID:29765047; IEA
- HPA2 (histone acetyltransferase): enables, EXP PMID:10600387; EXP PMID:23775086; IEA
- TAF1 (histone acetyltransferase): enables, IEA
- SAS3 (histone acetyltransferase): enables, EXP PMID:10600516; EXP PMID:10817755; IEA
- GCN5 (histone acetyltransferase GCN5): enables, EXP PMID:10026213; IDA (has input UniProtKB:P50750) PMID:18250157; IDA (has input UniProtKB:P50750) PMID:28426094; IEA
- NAT5 (peptide alpha-N-acetyltransferase subunit NAT5): enables, IBA
- RTT109 (H3 histone acetyltransferase RTT109): enables, EXP PMID:18568037; IMP (has input RTT109) PMID:18707894; EXP PMID:18719104; IEA

Further genes annotated to more specific terms (12):
- YNG1 (Yng1p)
- SAS4 (Sas4p)
- AHC1 (Ahc1p)
- YNG2 (histone acetyltransferase YNG2)
- EAF6 (Eaf6p)
- NGG1 (histone acetyltransferase NGG1)
- HAT2 (Hat2p)
- SGF73 (deubiquitination module subunit SGF73)
- TRA1 (histone acetyltransferase TRA1)
- EPL1 (Epl1p)
- SAS5 (Sas5p)
- NAT4 (N-terminal L-serine N(alpha)-acetyltransferase NatD)

Identifier: GO:0061733
Synonyms: peptide-lysine-acetyltransferase activity; peptide-lysine-N-acetylase activity; peptide-lysine-N-acetyltransferase activity; protein acetylase activity; protein acetyltransferase activity; protein-lysine-N-acetylase activity
Parent terms: is a protein N-acetyltransferase activity
Child terms with annotated genes: histone acetyltransferase activity (19)
